GO term: positive regulation of lymphocyte migration
Species: Homo sapiens
Database: Gene Ontology annotations
Description: Any process that activates or increases the frequency, rate or extent of lymphocyte migration.
Identifier: GO:2000403
Parent terms: is a positive regulation of mononuclear cell migration; is a regulation of lymphocyte migration
Regulates: positively regulates lymphocyte migration
Child terms with annotated genes: positive regulation of lymphocyte chemotaxis (17); positive regulation of T cell migration (32)
Aspect: biological process
Evidence codes: IDA direct assay; IEA electronic annotation

Genes annotated directly (2):
- JAM2 (junctional adhesion molecule 2): involved in, IDA (occurs in endothelial cell of umbilical vein) PMID:12239159; IEA
- MADCAM1 (mucosal vascular addressin cell adhesion molecule 1): involved in, IEA

Further genes annotated to more specific terms (37):
ABL1, ABL2, ADAM10, ADAM17, ADAM8, AIF1, APP, ASCL2, CCL20, CCL21, CCL3, CCL4, CCL5, CCL7, CCR2, CXCL10, CXCL12, CXCL13, DOCK8, FADD, ITGA4, ITGB3, LGALS9, NEDD9, OXSR1,
P4HB, PTK2B, PYCARD, RHOA, S100A7, SPN, STK39, TMEM102, TNFRSF14, WNK1, WNT5A, XCL1
